Organism: Homo sapiens
Source: Harmonizome dataset GDSC Cell Line Gene Expression Profiles
Set type: cell line
Association: gene-cell line associations by differential expression of gene across cell lines
Measurement: gene expression by microarray

High expression (212):
DEGS1, OAZ3, PMS2P2, ADAM15, EFNA3, CHST1, ZNF117, SRP9, FBXO28, USP21, DTX2P1-UPK3BP1-PMS2P11, CYB5A, KDM5B, ZNF253, AP4M1, CNIH4, SDCCAG8, NVL, LCMT2, ZNF43, TTC13, SLBP, PIK3C2G, H3-3A, DCTPP1,
RBBP9, PPP4C, CYP2A13, SELENBP1, SETMAR, FAM13A, MRPL24, EFNA4, SLC1A2, NDUFAB1, CASD1, ARID4B, CSAD, HNRNPH1, REEP1, CACNB3, FH, DHX9, TAF4, NUP42, PPY, SYNGR4, TFAP2B, PCNA, HADH,
ZNF93, PPA2, ZNF143, DNAJC17, UBN1, CREBBP, AKAP1, HNRNPF, PHF20, PEX7, ADNP, NUP133, ADSS2, IARS2, POLI, HILPDA, RPS6KA5, PEX11A, FOXA1, SOAT2, ZSCAN16, CCL1, HEBP2, VAV3, H2AC16,
CCP110, PGK1, LSM6, ZNF747, ZNF180, TFAP2A, GTF3C1, SIGLEC15, GGPS1, SLC25A16, HOXB3, KCNA4, ERI2, SPATA7, LSM5, ZFYVE21, GNPAT, SPIDR, PDE8B, DAP3, SETBP1, OR10J1, LSM14B, TRPS1, CDC73,
ZNF552, CDKN1B, PMVK, NEK4, ENSA, INTS12, SCD5, LCE2B, PIK3R1, GPR21, ARL6IP1, ANKZF1, ZNF14, MRTFB, ZNF682, CALML5, ZNF280D, TRIM45, GDAP2, IQCE, RAB4A, TOMM20, CRABP2, LOC650293, HMGN1,
FPR3, THUMPD1, PLA2G2F, MCHR1, TNFSF8, SNRPE, CNOT6, TMEM123, CENPS, THTPA, KRT36, OPN1SW, ZNF480, TPRKB, SNED1, PLPP2, TDRKH, HOXB9, PEG10, PDCD10, MED9, CFAP45, ZNF665, CLCNKB, LOC145678,
CBL, FAM20B, METTL13, POU3F4, CDH10, ONECUT1, CBX1, NFYB, PAQR5, PASK, MAFB, PRLR, IFT22, CEP97, PAQR4, FANCC, NET1, NFIX, MTARC1, TCFL5, H2AZ2, PPOX, ENTPD2, LRRC31, FUS,
APOL5, MPC2, HOXB5, ZNF20, PRRC2C, ZNF124, FRAT2, CSNK1G1, ABCB11, ULK2, TOB1, SERPINI1, MGC40069, PEX11B, STX6, PDAP1, CKMT2, DYNLT1, CREB1, NR2C2, SMG7-AS1, SLC44A4, AHSP, CRYM, DKFZP586I1420,
COQ8A, TIMM17A, MGST3, RORC, UGT8, PUM1, SOX4, PTMA, IRX5, CPT2, PHYH, IPO9

Low expression (135):
NRAS, SREK1IP1, UBE4B, ATP10D, LMO4, BICD1, SLC9A6, CSNK2A2, FBXO7, SNX6, NUDT15, GDF11, RPS6KA3, GPATCH3, PDE4A, CEBPB, ERCC3, PI4K2A, GLG1, DNAJB14, PITPNB, BTN3A3, HLA-DMA, CNNM1, CHD9,
KCNH6, MANBA, E2F4, PGGHG, CCDC88A, NPR1, APBA3, SARM1, MRC2, TERF2IP, TMCC2, CLCA1, SRPX2, KRT6B, MBTD1, JRKL, FCHSD2, PPP1R15A, IFI6, ADH1B, RIPOR1, KIAA0319L, TFIP11, MAPK12, ATP6V1E1,
BAG2, SYNPO, SGK3, MOSPD2, AP5Z1, POLR2C, ADD3, FRS3, CTDP1, DHRS2, PPP2R2A, TNC, GTPBP8, SIRT6, PSMD14, MAP6D1, DDX18, CIAO2B, TNFRSF11B, PPP3CC, MRPL52, IFI35, ATP8A2, ANP32E, UBA5,
ABCC4, THAP7, JADE2, NPY2R, IFIT1, LONRF1, USP11, MGAT1, DERL1, NMT1, MRM1, PEG3, SERPINB8, MRPL40, ADSL, HRK, ACTR3, CENPT, SYT1, YARS1, CXCL8, DDX19A, CYP7B1, DOK1, PXMP4,
MRTFA, SMAD3, NFAT5, POLDIP3, COPG1, CRTC1, SQLE, PODNL1, MPI, AARS1, EIF3D, COMT, AGT, ATF4, XRCC6, AGXT, NPL, UBA1, AKR1B1, APOL1, TERF2, ARL5A, FDFT1, SIK1, CYB5B,
COPS7A, DST, UXS1, ATP8B2, TRMT2A, TARBP2, TBKBP1, PES1, ACO1, S100A4

Gene list: CAL-148
disease: adenocarcinoma, breast (Cell Line Ontology, CLO_0002181)
